# respiratory chain complex IV

Organism: Nakaseomyces glabratus CBS 138
Source: Gene Ontology annotations
Aspect: cellular component
Evidence codes: IEA electronic annotation; ISO sequence orthology

A part of the respiratory chain, containing the 13 polypeptide subunits of cytochrome c oxidase, including cytochrome a and cytochrome a3. Catalyzes the oxidation of reduced cytochrome c by dioxygen (O2).

Genes annotated directly (3):
- COX3: part of, ISO PMID:12527359; IEA
- COX2: part of, ISO PMID:12527359
- COX1: part of, ISO PMID:12527359; IEA

Genes annotated directly: part of, IEA (4):
CAGL0K07315g, CAGL0I04136g, COX12, CAGL0M10549g

Identifier: GO:0045277
Synonyms: cytochrome c oxidase complex
Parent terms: is a cytochrome complex; is a respiratory chain complex; is a transmembrane transporter complex; is a oxidoreductase complex
